Gene list: PMC12132127-NIHPP2024.08.14.24311911V2-supplement-1.pdf-1-HNF1B_HNF1B
Species: Homo sapiens
Database: Harmonizome dataset Rummagene Transcription Factor Associations 2026
Study: PMC12132127
Set type: transcription factor
Association: gene-transcription factor associations from automated text-mining of biomedical literature
Measurement: association by text-mining

Genes (14):
ACVRL1, BMPR1A, COL3A1, ENG, GCK, HFE, HNF4A, KCNH2, KCNQ1, PTEN, RPE65, SMAD4, STK11, WT1
